cell junction assembly
Homo sapiens, Harmonizome dataset GO Biological Process Annotations 2015

A cellular process that results in the aggregation, arrangement and bonding together of a set of components to form a cell junction. (Gene Ontology, GO_0034329)

Link: http://amigo.geneontology.org/amigo/term/GO:0034329
Set type: biological process

Genes (161):
RHOD, CADM1, ITGA6, CLDN22, CDH8, NFASC, TJP1, PRKCA, PATJ, LAMC1, PKP3, MARVELD2, TLN1, PARD6G, THY1, GJA4, CD151, TRIP6, MARVELD3, LIMS2, SORBS1, MTDH, RAB13, CDH9, KRT14,
STRN, CDH1, ARHGEF7, FBF1, ARL2, WHAMM, CDH7, GJB1, CLDN9, DLC1, ARHGAP6, DSG1, PARD6B, TRPV4, TESK1, CNTNAP1, SRF, HEG1, CDH13, PVR, ANK2, PTK2B, CDH15, JUP, ARHGEF6,
PKN2, MPP7, SMAD7, ECT2, CRB3, ACTN1, ACTN3, HDAC7, VCL, FLNA, UGT8, CDH11, ZNF703, CLDN15, AFDN, CTNNA1, RHOA, F11R, CLDN18, RHOC, WNT11, GJA1, NECTIN3, PARD3, CLDN19,
GJD3, CLDN17, TAOK2, PKP2, CLDN20, PDPK1, LIMS1, CADM2, CD9, GJB2, ACTG1, CDH18, FLCN, PIP5K1C, ITGB3, RSU1, EPB41L3, ILK, LAMB3, CTTN, CDH6, ACTN4, RCC2, VASP, ITGB1,
FBLIM1, PARVB, ITGB4, DLG5, GRHL2, PIP5K1A, ACTN2, PKP4, PXN, CADM3, GNPAT, GJC1, PTPRK, LAMA5, APC, TLN2, CTNNB1, COL17A1, TNS1, PLEC, PTPRO, LAMA3, ITGA5, NECTIN2, CTNND1,
PRKCI, CLDN12, TBCD, CDH12, NECTIN1, LIM2, CDH3, TESK2, FLNC, CDH2, DLG1, LAMC2, CDH24, BCL2, NECTIN4, RAMP2, ACTB, PARD6A, CDH10, VMP1, PARVA, KRT5, CDH17, CGN, CDH4,
CDH5, PALS1, FRMPD2, OCLN, FN1, FERMT2, AJUBA, CLDN14, MICALL2, CLDN23, GJA5
